# SMARCA2 (SWI/SNF related BAF chromatin remodeling complex subunit ATPase 2) (part 4 of 5)

Organism: Homo sapiens
Source: GTRD 20.06
Method: at least one ChIP-seq meta-cluster of the factor in the promoter, -1000 to +100 bp from the transcription start site

Bound genes, continued:
MAN1C1, MAN2A1, MAN2A2, MAN2B1, MAN2B2, MAN2C1, MANBAL, MANEA, MANEA-DT, MANEAL, MANF, MANSC1, MAOA, MAP1B, MAP1LC3B, MAP2, MAP2K1, MAP2K2, MAP2K3, MAP2K4, MAP2K5, MAP2K5-DT, MAP2K6, MAP3K1, MAP3K10,
MAP3K11, MAP3K12, MAP3K14, MAP3K15, MAP3K2, MAP3K20, MAP3K3, MAP3K4, MAP3K4-AS1, MAP3K7, MAP3K7CL, MAP3K8, MAP3K9, MAP4, MAP4K1, MAP4K2, MAP4K3, MAP4K3-DT, MAP4K4, MAP4K5, MAP6D1, MAP7-AS1, MAP7D1, MAPDA, MAPK1,
MAPK10, MAPK10-AS1, MAPK11, MAPK12, MAPK13, MAPK15, MAPK1IP1L, MAPK3, MAPK6, MAPK6-DT, MAPK7, MAPK8, MAPK8IP2, MAPK8IP3, MAPK9, MAPK9-DT, MAPKAP1, MAPKAPK2, MAPKAPK3, MAPKAPK5, MAPKAPK5-AS1, MAPKBP1, MAPRE2, MAPT, MAPT-IT1,
MARCHF1, MARCHF10, MARCHF2, MARCHF3, MARCHF4, MARCHF5, MARCHF6, MARCHF6-DT, MARCHF7, MARCHF8, MARCHF9, MARF1, MARK2, MARK3, MARK4, MARS1, MARS2, MARVELD1, MARVELD2, MARVELD3, MASCRNA, MASP1, MAST1, MAST2, MAST3,
MAST4, MASTL, MAT2B, MATCAP1, MATCAP2, MATK, MATN1-AS1, MATN2, MATN3, MATR3, MAU2, MAVS, MAX, MAZ, MB, MB21D2, MBD1, MBD2, MBD3, MBD3L1, MBD4, MBD5, MBD6, MBLAC1, MBLAC2,
MBNL1, MBNL1-AS1, MBNL3, MBP, MBTD1, MBTPS1, MBTPS2, MC4R, MC5R, MCAT, MCC, MCCC1, MCCC2, MCEE, MCF2L, MCFD2, MCIDAS, MCL1, MCM3AP, MCM3AP-AS1, MCM4, MCM5, MCM6, MCM7, MCM8,
MCM8-AS1, MCM9, MCMBP, MCMDC2, MCOLN1, MCPH1, MCPH1-DT, MCRIP1, MCRIP2, MCTP1, MCTS2, MCU, MCUB, MCUR1, MDC1, MDGA1, MDGA2, MDH1, MDH2, MDK, MDM2, MDM4, MDP1, MDS2, ME1,
ME2, ME3, MEA1, MEAF6, MEAK7, MECOM, MECR, MED1, MED10, MED12L, MED13, MED13L, MED14, MED15, MED16, MED17, MED18, MED19, MED20, MED22, MED23, MED24, MED25, MED26, MED29,
MED30, MED31, MED4, MED6, MED7, MED8, MED9, MEDAG, MEF2A, MEF2C, MEF2C-AS1, MEF2D, MEGF10, MEGF6, MEGF8, MEGF9, MEIS1, MEIS2, MELK, MELTF, MELTF-AS1, MEMO1, MEN1, MEOX1, MEPCE,
MESD, MESP1, MESP2, MET, METAP1, METAP1D, METAP2, Metazoa_SRP, METRN, METRNL, METTL14, METTL14-DT, METTL15, METTL16, METTL17, METTL21A, METTL23, METTL25, METTL25B, METTL26, METTL2A, METTL2B, METTL3, METTL4, METTL5,
METTL6, METTL8, METTL9, MEX3A, MEX3B, MEX3C, MEX3D, MFAP3, MFAP4, MFAP5, MFF, MFF-DT, MFN2, MFSD1, MFSD11, MFSD6, MFSD8, MGA, MGAT1, MGAT2, MGAT4A, MGAT4B, MGAT5B, MGLL, MGME1,
MGP, MGRN1, MGST1, MGST2, MGST3, MHENCR, MIA2, MIA2-AS1, MIA3, MIAT, MIATNB, MIB1, MIB2, MICA, MICAL1, MICAL2, MICAL3, MICALL1, MICALL2, MICB, MICOS10-DT, MICOS13, MICU1, MICU2, MICU3,
MID1IP1, MIDEAS, MIDN, MIEF1, MIEF2, MIEN1, MIER1, MIER2, MIF, MIF4GD, MIF4GD-DT, MIGA2, MILIP, MIMS1, MIMS2, MIMT1, MINCR, MINDY1, MINDY2, MINDY2-DT, MINDY4, MINK1, MINPP1, MIOS, MIPEP,
MIPEPP3, MIPOL1, MIR100HG, MIR1208, MIR124-3, MIR1245B, MIR1249, MIR1258, MIR1265, MIR1288, MIR1302-3, MIR132, MIR135B, MIR1470, MIR148A, MIR149, MIR152, MIR1538, MIR155HG, MIR17HG, MIR191, MIR1915, MIR1915HG, MIR193B, MIR193BHG,
MIR194-2HG, MIR199A1, MIR199A2, MIR199B, MIR210HG, MIR2113HG, MIR212, MIR22HG, MIR26B, MIR3124, MIR3142HG, MIR3153, MIR3154, MIR3160-2, MIR3178, MIR3187, MIR3188, MIR3189, MIR3190, MIR3193, MIR3199-2, MIR31HG, MIR320A, MIR34AHG, MIR3613,
MIR3621, MIR3646, MIR3651, MIR3659HG, MIR365BHG, MIR3661, MIR3678, MIR3680-1, MIR3681HG, MIR375, MIR378D2HG, MIR3913-1, MIR3914-1, MIR3921, MIR3926-1, MIR3926-2, MIR3928, MIR3934, MIR3936HG, MIR3939, MIR3945, MIR3973, MIR425, MIR4268, MIR4289,
MIR4293, MIR4295, MIR4425, MIR4429, MIR4435-2HG, MIR4449, MIR4453HG, MIR4466, MIR4470, MIR4479, MIR4492, MIR4500HG, MIR4512, MIR4515, MIR4519, MIR4521, MIR4522, MIR4530, MIR4634, MIR4638, MIR4642, MIR4645, MIR4663, MIR4665, MIR4674,
MIR4690, MIR4693, MIR4710, MIR4715, MIR4716, MIR4726, MIR4733, MIR4734, MIR4740, MIR4754, MIR4757, MIR4759, MIR4773-1, MIR4783, MIR4799, MIR491, MIR5091, MIR5092, MIR5188, MIR548AL, MIR548AQ, MIR548AW, MIR548H3, MIR548M, MIR5587,
MIR5684, MIR5695, MIR5696, MIR5700, MIR574, MIR575, MIR583, MIR584, MIR6090, MIR616, MIR638, MIR6508, MIR6509, MIR6720, MIR6726, MIR6737, MIR6775, MIR6777, MIR6781, MIR6821, MIR6827, MIR6853, MIR6870, MIR6892, MIR7-3,
MIR7-3HG, MIR7111, MIR7155, MIR760, MIR762HG, MIR7845, MIR7854, MIR802, MIR9-3HG, MIR933, MIR942, MIR99AHG, MIRLET7I, MIRLET7IHG, MIS12, MISFA, MISP3, MITD1, MITF, MIX23, MKI67, MKKS, MKLN1, MKLN1-AS, MKNK1,
MKNK2, MKRN1, MKRN2, MLEC, MLF1, MLF1-DT, MLF2, MLH1, MLLT1, MLLT10, MLLT3, MLLT6, MLST8, MLX, MLXIP, MLYCD, MMAB, MMADHC, MMP1, MMP10, MMP11, MMP14, MMP15, MMP16, MMP17,
MMP19, MMP2, MMP24OS, MMP25, MMP8, MMRN2, MMS19, MMS22L, MND1, MNMIP1, MNT, MOB1A, MOB1B, MOB3A, MOB3B, MOB3C, MOB4, MOCS1, MOCS2, MOCS2-DT, MOGAT1, MOGAT3, MOK, MON1B, MON2,
MORC3, MORF4L1, MORF4L2, MORN1, MORN2, MORN3, MORN4, MOSMO, MOV10, MOV10L1, MPC1, MPC2, MPDU1, MPDU1-AS1, MPDZ, MPG, MPHOSPH10, MPHOSPH6, MPHOSPH9, MPI, MPLKIP, MPND, MPP3, MPP4, MPP7,
MPPE1, MPRIP, MPST, MPV17, MPV17L, MPV17L2, MPZ, MPZL1, MPZL2, MPZL3, MRAS, MRC2, MRFAP1, MRFAP1L1, MRGBP, MRI1, MRM1, MRM2, MRNIP, MRNIP-DT, MROH1, MROH3P, MROH6, MROH8, MRPL1,
MRPL10, MRPL11, MRPL13, MRPL14, MRPL15, MRPL16, MRPL18, MRPL19, MRPL2, MRPL20, MRPL20-AS1, MRPL21, MRPL22P1, MRPL24, MRPL27, MRPL28, MRPL3, MRPL30, MRPL33, MRPL34, MRPL35, MRPL36, MRPL38, MRPL39, MRPL4,
MRPL40, MRPL41, MRPL44, MRPL45, MRPL46, MRPL48, MRPL50, MRPL51, MRPL52, MRPL53, MRPL54, MRPL55, MRPL57, MRPL58, MRPL9, MRPS10, MRPS11, MRPS15, MRPS16, MRPS18B, MRPS2, MRPS21P8, MRPS22, MRPS23, MRPS24,
MRPS27, MRPS28, MRPS30, MRPS30-DT, MRPS31, MRPS31P5, MRPS34, MRPS5, MRPS7, MRPS9-AS1, MRRF, MRS2, MRTFA, MRTFB, MRTO4, MSANTD2, MSANTD2-AS1, MSANTD3, MSH3, MSH5, MSH6, MSI1, MSI2, MSL1, MSL2,
MSMO1, MSMP, MSRB1, MST1, MSX1, MT-ATP6, MT-CO1, MT-CO2, MT-CO3, MT-ND2, MT-TA, MT-TC, MT-TD, MT-TI, MT-TM, MT-TN, MT-TQ, MT-TY, MT1E, MT1G, MT1X, MT2A, MTA1, MTA2, MTA3,
MTAP, MTARC1, MTBP, MTCH1, MTCL1, MTCL2, MTCO3P12, MTDH, MTERF3, MTERF4, MTF1, MTF2, MTFMT, MTFR1L, MTG1, MTG2, MTHFD1, MTHFD1L, MTHFD2L, MTHFR, MTHFS, MTHFSD, MTIF2, MTIF3, MTLN,
MTMR10, MTMR12, MTMR14, MTMR2, MTMR4, MTMR7, MTMR9, MTNAP1, MTND4LP26, MTND5P11, MTO1, MTOR, MTPAP, MTR, MTRES1, MTREX, MTRF1, MTRFR, MTRR, MTSS1, MTSS2, MTURN, MTUS1, MTUS1-DT, MTUS2,
MTX1, MTX2, MUC1, MUC12, MUS81, MUTYH, MVB12A, MVB12B, MVD, MVK, MX1, MXD1, MXD3, MXD4, MXI1, MXRA7, MXRA8, MYADM, MYBBP1A, MYBL1, MYBL2, MYBPC2, MYC, MYCBP, MYCBP2,
MYCBP2-AS1, MYCL, MYDGF, MYEF2, MYEOV, MYG1, MYH10, MYH9, MYH9-DT, MYL11, MYL12-AS1, MYL12A, MYL12B, MYL3, MYL5, MYL6B-AS1, MYL9, MYLIP, MYNN, MYO10, MYO15B, MYO18A, MYO18B, MYO1B, MYO1C,
MYO1E, MYO6, MYO9A, MYO9B, MYOF, MYOM1, MYOM2, MYORG, MYPN, MYPOP, MYRIP, MYSM1, MZT2A, MZT2B, N4BP1, N4BP2, NAA15, NAA16, NAA20, NAA25, NAA30, NAA35, NAA38, NAA40, NAA50,
NAA60, NAA80, NAAA, NAALAD2, NAALADL2, NAB2, NABP1, NABP2, NACA, NACC2, NADK, NADK2, NADSYN1, NAE1, NAGK, NAGLU, NAGPA, NAGPA-AS1, NAIF1, NALCN, NALT1, NAMPT, NAMPT-AS1, NANOS3, NANP,
NANS, NAP1L1, NAP1L4, NAPA, NAPEPLD, NAPG, NAPRT, NARF, NARF-AS2, NARS2, NAT10, NAT9, NAV2, NAV2-AS4, NAV3, NAXE, NBAS, NBEA, NBEAL1, NBEAL2, NBN, NBPF11, NBPF25P, NBPF3, NBR1,
NCALD, NCAM1, NCAM1-AS2, NCAPD2, NCAPG, NCAPG2, NCAPH, NCBP1, NCBP2, NCBP2AS2, NCBP3, NCDN, NCEH1, NCK1, NCK1-DT, NCK2, NCKAP1, NCKAP5, NCKAP5L, NCKIPSD, NCLN, NCMAP, NCOA2, NCOA3, NCOA4,
NCOA5, NCOA6, NCOA7, NCOR1, NCOR2, NCR3LG1, NCSTN, NDC80, NDEL1, NDFIP2, NDFIP2-AS1, NDOR1, NDRG1, NDRG2, NDRG3, NDRG4, NDST1, NDST2, NDST3, NDST4, NDUFA10, NDUFA11, NDUFA2, NDUFA3, NDUFA5,
NDUFA6-DT, NDUFA7, NDUFA9, NDUFAF1, NDUFAF2, NDUFAF3, NDUFAF4, NDUFAF5, NDUFAF6, NDUFAF7, NDUFAF8, NDUFB1, NDUFB2, NDUFB2-AS1, NDUFB3, NDUFB7, NDUFB9, NDUFC1, NDUFC2, NDUFC2-KCTD14, NDUFS1, NDUFS2, NDUFS3, NDUFS4, NDUFS6,
NDUFS7, NDUFV2, NDUFV2-AS1, NDUFV3, NEAT1, NECAB3, NECAP1, NECAP1P2, NECAP2, NECTIN1, NECTIN1-AS1, NECTIN2, NECTIN3, NECTIN4, NEDD1, NEDD4, NEDD4L, NEDD8, NEDD8-MDP1, NEDD9, NEFL, NEFM, NEIL1, NEIL2, NEIL3,
NEK10, NEK11, NEK2, NEK2-DT, NEK4, NEK6, NEK7, NEK8, NEK9, NELFA, NELFCD, NELFE, NEMF, NEMP1, NENF, NEO1, NEPRO-AS1, NET1, NETO1, NEU1, NEU3, NEU4, NEUID, NEURL1-AS1, NEURL1B,
NEURL2, NEURL3, NEURL4, NEUROD4, NEXN, NEXN-AS1, NF1, NF2, NFASC, NFAT5, NFATC1, NFATC2, NFATC3, NFATC4, NFE2L1, NFE2L2, NFIA, NFIB, NFIC, NFIL3, NFIX, NFKB1, NFKB2, NFKBIA, NFKBID,
NFKBIE, NFKBIL1, NFKBIZ, NFRKB, NFS1, NFU1, NFX1, NFXL1, NFYA, NFYB, NFYC, NGDN, NGEF, NGF, NGFR, NGLY1, NGRN, NHEJ1, NHERF1, NHERF2, NHLRC2, NHLRC3, NHLRC4, NHSL1, NIBAN1,
NIBAN2, NIBAN3, NICOL1, NID1, NID2, NIF3L1, NIFK, NIFK-AS1, NIM1K, NINJ2, NIP7, NIPA1, NIPA2, NIPAL2, NIPAL4, NIPBL, NIPSNAP2, NIPSNAP3B, NISCH, NIT1, NIT2, NKAIN1, NKAIN4, NKAP, NKAPD1,
NKD1, NKILA, NKIRAS1, NKIRAS2, NKPD1, NKRF, NKTR, NKX2-2, NKX2-8, NLE1, NLGN1, NLGN2, NLK, NLN, NLRC5, NLRP1, NLRX1, NMD3, NME1, NME1-NME2, NME2, NME3, NME4, NME6, NME9,
NMNAT1, NMNAT2, NMRAL1, NMRK1, NMT1, NMUR1, NNMT, NNT, NOB1, NOC2L, NOG, NOL10, NOL11, NOL3, NOL4, NOL4L, NOL6, NOL7, NOL8, NOL9, NOLC1, NOMO1, NONO, NOP10, NOP14,
NOP16, NOP2, NOP53, NOP56, NOP9, NOSIP, NOTCH1, NOTUM, NOVA1, NOVA1-DT, NOXA1, NOXO1, NPAS1, NPAS2, NPAS3, NPAS4, NPAT, NPC1, NPHP3, NPHP3-ACAD11, NPHP3-AS1, NPHP4, NPHS1, NPLOC4, NPM2,
NPM3, NPPB, NPR3, NPRL2, NPRL3, NPTN, NPTX1, NPTXR, NPW, NQO1, NQO1-DT, NQO2, NR1D1, NR1D2, NR1H2, NR1H3, NR2C2AP, NR2E3, NR2F1, NR2F1-AS1, NR2F2, NR2F2-AS1, NR2F6, NR3C1, NR3C2,
NR4A1, NR4A2, NR4A3, NR5A1, NR6A1, NRAD1, NRAL, NRARP, NRAV, NRBP1, NRBP2, NRDC, NRDE2, NREP, NREPP2, NRF1, NRG1, NRG4, NRGN, NRIP1, NRIP3, NRIP3-DT, NRL, NRM, NRN1,
NRN1L, NRP1, NRP2, NRROS, NRSN2, NRSN2-AS1, NRTN, NRXN1, NRXN2, NSA2, NSD2, NSD3, NSFL1C, NSG2, NSL1, NSMAF, NSMCE1-DT, NSMCE2, NSMCE4A, NSMF, NSRP1, NSUN2, NSUN3, NSUN4, NSUN5,
NSUN6, NT5C, NT5C1A, NT5C3B, NT5DC1, NT5DC2, NT5DC3, NT5E, NTAQ1, NTM-AS3, NTMT1, NTN1, NTN4, NTRAS, NTSR2, NUAK1, NUB1, NUBP2, NUBPL, NUCB2, NUCKS1, NUCLEOLIN, NUDC, NUDCD1, NUDCD2,
NUDCD3, NUDT1, NUDT14, NUDT16, NUDT16-DT, NUDT17, NUDT19, NUDT2, NUDT21, NUDT22, NUDT4, NUDT5, NUDT6, NUDT7, NUDT8, NUDT9, NUF2, NUFIP1, NUFIP2, NUMA1, NUP107, NUP133, NUP153, NUP188, NUP205,
NUP214, NUP35, NUP43, NUP50, NUP50-DT, NUP54, NUP58, NUP62, NUP85, NUP88, NUP93, NUP93-DT, NUP98, NUPR1, NUS1, NUSAP1, NUTF2, NUTF2P6, NUTM1, NUTM2A-AS1, NXF1, NXN, NXPE3, NXPH3, NXPH4,
NXT1, NXT2, NYAP2, OARD1, OAS3, OAT, OAZ1, OAZ3, OBSL1, OCEL1, OCLN, ODAD1, ODAD3, ODAD4, ODC1, ODF1, ODF2, ODF2L, ODR4, OFD1, OGA, OGDH, OGDHL, OGFOD2, OGFOD3,
OGFR, OGFR-AS1, OGG1, OGN, OGT, OIP5, OLFM1, OLFM2, OLFM3, OLFML2A, OLFML2B, OLFML3, OLR1, OMA1, OMD, ONECUT1, ONECUT2, OPA1, OPN3, OPRL1, OPRM1, OPTN, OR13C1P, OR6C70, OR7E14P,
OR8Q1P, ORAI1, ORAI3, ORC2, ORC4, ORMDL1, ORMDL2, ORMDL3, OS9, OSBP2, OSBPL10, OSBPL11, OSBPL1A, OSBPL3, OSBPL5, OSBPL6, OSBPL8, OSBPL9, OSCAR, OSER1, OSER1-DT, OSGEP, OSGIN1, OSGIN2, OSMR,
OSR2, OST4, OSTF1, OSTM1, OSTN, OTOGL, OTOP1P1, OTOP2, OTUB1, OTUD3, OTUD4, OTUD5, OTUD6B, OTUD6B-AS1, OTUD7B, OTULIN, OTULIN-DT, OTULINL, OTX1, OVOL2, OXCT1, OXLD1, OXSM, OXTR, P2RX4,
P2RX6, P2RY11, P2RY2, P3H1, P3H2, P3H2-AS1, P3H3, P3H4, P4HA1, P4HA2, P4HB, P4HTM, PA2G4, PAAF1, PABIR1, PABPC1, PABPC1L, PABPC4, PABPN1, PACRG, PACRG-AS1, PACS1, PACS2, PACSIN2, PACSIN3,
PAF1, PAFAH1B1, PAFAH1B2, PAFAH1B3, PAFAH2, PAG1, PAICS, PAIP1, PAIP2, PAK1, PAK1IP1, PAK2, PAK3, PAK4, PALB2, PALLD, PALM2AKAP2-AS1, PALS1, PAM, PAMR1, PAN3, PANK1, PANK1-AS1, PANK2, PANK3,
PANO1, PANX1, PANX2, PAOX, PAPLN, PAPOLA, PAPSS1, PAPSS2, PAQR3, PAQR4, PAQR5-DT, PARAIL, PARD3, PARD3B, PARD6A, PARD6B, PARK7, PARL, PARM1, PARN, PARP1, PARP10, PARP11, PARP12, PARP14,
PARP16, PARP2, PARP3, PARP4, PARP6, PARVA, PASK, PATJ, PATL1, PATL1-DT, PATL2, PATZ1, PAWR, PAX1, PAX6, PAX8-AS1, PAXBP1, PAXBP1-AS1, PAXIP1, PBK, PBLD, PBX1, PBX2, PBX3, PCAT19,
PCAT7, PCBD1, PCBD2, PCBP1, PCBP1-AS1, PCBP2, PCBP3, PCBP4, PCCA, PCCB, PCDH1, PCDH10, PCDH10-DT, PCDH17, PCDH9, PCDHGC3, PCED1B, PCF11, PCGF1, PCGF2, PCGF3, PCGF3-AS1, PCGF5, PCGF6, PCID2,
PCIF1, PCK2, PCLAF, PCLO, PCM1, PCMT1, PCMTD1, PCMTD2, PCNA, PCNP, PCNT, PCNX1, PCNX4, PCNX4-DT, PCSK1, PCSK2, PCSK4, PCSK5, PCSK6, PCSK7, PCSK9, PCTP, PCYOX1L, PCYT1A, PCYT1B,
PCYT2, PDAP1, PDCD10, PDCD11, PDCD1LG2, PDCD2, PDCD2L, PDCD5, PDCD6, PDCD6IP, PDCD6IPP2, PDCL, PDCL3, PDE1A, PDE2A, PDE2A-AS1, PDE4A, PDE4B, PDE4C, PDE4D, PDE4D-AS1, PDE4DIP, PDE5A, PDE6D, PDE7A,
PDE7B, PDE8A, PDF, PDGFA, PDGFA-DT, PDGFB, PDGFC, PDGFRB, PDHB, PDHX, PDIA3, PDIA4, PDIA5, PDIK1L, PDK1, PDK2, PDK3, PDK4, PDLIM1, PDLIM3, PDLIM4, PDLIM5, PDLIM7, PDP1, PDPK1,
PDPR2P, PDS5A, PDS5B, PDSS1, PDSS2, PDXDC1, PDXDC2P, PDXDC2P-NPIPB14P, PDXK, PDZD2, PDZD8, PDZD9, PDZPH1P, PDZRN3, PEAK1, PECR, PEDS1, PEDS1-UBE2V1, PEG10, PEG3, PELI1, PELI3, PELO-AS1, PELP1, PELP1-DT,
PEMT, PENK-AS1, PER1, PER2, PER3, PES1, PET117, PEX10, PEX11A, PEX11B, PEX11G, PEX13, PEX14, PEX16, PEX19, PEX2, PEX26, PEX3, PEX5L, PEX7, PFAS, PFDN1, PFDN4, PFDN6, PFKFB3,
PFKFB3-AS1, PFKM, PFKP, PFN1, PFN2, PGAM1, PGAM4, PGAM5, PGAP1, PGAP2, PGAP3, PGAP6, PGBD1, PGBD2, PGBD4, PGBD5, PGD, PGGHG, PGK1, PGLS, PGLS-DT, PGM1, PGM2, PGM2L1, PGM3,
PGP, PGPEP1, PGRMC2, PGS1, PHACTR1, PHACTR2, PHACTR4, PHAF1, PHAX, PHB1, PHB2, PHC1, PHC2, PHF1, PHF10, PHF12, PHF13, PHF19, PHF2, PHF20L1, PHF21A, PHF21B, PHF23, PHF3, PHF7,
PHIP, PHKB, PHKG1, PHKG2, PHLDA1, PHLDA2, PHLDB1, PHLDB2, PHLDB3, PHOSPHO2, PHPT1, PHRF1, PHTF1, PHTF2, PHYH, PHYHIP, PHYHIPL, PHYKPL, PI15, PI4K2B, PI4KB, PIANP, PIAS1, PIAS2, PIAS3,
PIAS4, PIBF1, PICALM, PICK1, PIDD1, PIERCE1, PIERCE2, PIEZO1, PIEZO1-AS1, PIEZO2, PIF1, PIGB, PIGBOS1, PIGC, PIGF, PIGG, PIGH, PIGL, PIGM, PIGN, PIGO, PIGO-AS1, PIGP, PIGQ, PIGS,
PIGT, PIGV, PIGX, PIGZ, PIH1D1, PIH1D2, PIK3AP1, PIK3C2A, PIK3C2B, PIK3CA, PIK3CA-DT, PIK3CB, PIK3CD, PIK3CD-AS2, PIK3IP1, PIK3R1, PIK3R3, PIKFYVE, PIM1, PIM3, PIMREG, PIN1-DT, PIP4K2A, PIP4P1, PIP5K1A,
PIP5K1B, PIP5KL1, PIPOX, PIR, PIRAT1, PISD, PITHD1, PITPNA-AS1, PITPNB, PITPNC1, PITPNM1, PITPNM2, PITX1, PITX1-AS1, PITX2, PIWIL1, PIWIL4, PJA2, PJVK, PKD1L2, PKD2, PKDCC, PKIA, PKIB, PKIG,
PKM, PKMP3, PKMYT1, PKN1, PKN2, PKN3, PKP1, PKP2, PKP4, PLA2G12A, PLA2G15, PLA2G4B, PLA2G4C, PLA2G4E-AS1, PLA2G6, PLA2G7, PLAA, PLAAT3, PLAC8, PLAG1, PLAGL2, PLAT, PLAU, PLAUR, PLB1,
PLBD1, PLBD1-AS1, PLBD2, PLCB2, PLCB3, PLCB4, PLCD1, PLCD3, PLCD4, PLCG1, PLCG1-AS1, PLCH1, PLCXD1, PLD1, PLD2, PLD6, PLEC, PLEKHA1, PLEKHA2, PLEKHA3, PLEKHA4, PLEKHA5, PLEKHA6, PLEKHA7, PLEKHA8,
PLEKHB1, PLEKHB2, PLEKHD1, PLEKHF1, PLEKHF2, PLEKHG1, PLEKHG2, PLEKHG3, PLEKHG4, PLEKHG4B, PLEKHG5, PLEKHG6, PLEKHG7, PLEKHH2, PLEKHH3, PLEKHJ1, PLEKHM1, PLEKHM3, PLEKHN1, PLEKHO1, PLEKHO2, PLGRKT, PLIN2, PLIN3, PLIN5,
PLK1, PLK2, PLK3, PLLP, PLOD1, PLOD2, PLOD3, PLPBP, PLPP1, PLPP2, PLPP3, PLPP5, PLPP6, PLPPR2, PLRG1, PLS1, PLS3-AS1, PLSCR1, PLSCR2, PLSCR3, PLSCR4, PLTP, PLXDC1, PLXDC2, PLXNA2,
PLXNA4, PLXNB1, PLXNB2, PLXNC1, PM20D2, PMAIP1, PMEL, PMEPA1, PML, PMPCA, PMPCB, PMS1, PMS2, PMS2P3, PMS2P4, PMVK, PNKD, PNKP, PNMA1, PNMA8C, PNMT, PNN, PNO1, PNPLA2, PNPLA3,
PNPLA6, PNPLA7, PNPLA8, PNPT1, PNRC1, PNRC1-DT, PNRC2, POC1A, POC1B-GALNT4, POFUT1, POFUT2, POFUT3, POFUT4, POGK, POGLUT1, POGLUT2, POGZ, POLA1, POLA2, POLD1, POLD2, POLD3, POLD4, POLDIP2, POLDIP3,
POLE2, POLE3, POLE4, POLG, POLG-DT, POLG2, POLH, POLI, POLK, POLL, POLM, POLQ, POLR1A, POLR1B, POLR1E, POLR1G, POLR1H, POLR1HASP, POLR2B, POLR2C, POLR2D, POLR2F-AS1, POLR2G, POLR2H, POLR2J,
POLR2J2, POLR2J2-UPK3BL1, POLR2J4, POLR2K, POLR2L, POLR2M, POLR3A, POLR3B, POLR3C, POLR3D, POLR3E, POLR3F, POLR3G, POM121, POMGNT1, POMP, POMT1, POMT2, POMZP3, PON2, PON3, POP4, POP7, POPDC1, POPDC1-AS1,
POPDC3, POR, POT1, POU2AF1, POU2F1, POU2F2, POU3F1, POU4F1, POU6F1, PPA1, PPA2, PPARA, PPARD, PPARG, PPARGC1A, PPARGC1B, PPAT, PPCDC, PPDPF, PPFIA3, PPFIA4, PPFIBP1, PPFIBP2, PPHLN1, PPIA,
PPIAP68, PPIAP76, PPIC, PPIEL, PPIF, PPIG, PPIH, PPIL1, PPIL2, PPIL3, PPIL4, PPIL6, PPIP5K2, PPM1A, PPM1B, PPM1D, PPM1F, PPM1G, PPM1H, PPM1K, PPM1K-DT, PPM1L, PPM1M, PPM1N, PPOX,
PPP1CB, PPP1R12A, PPP1R12A-AS1, PPP1R12B, PPP1R12C, PPP1R13B, PPP1R13B-DT, PPP1R13L, PPP1R14B, PPP1R14B-AS1, PPP1R14C, PPP1R15A, PPP1R15B, PPP1R16A, PPP1R16B, PPP1R18, PPP1R1B, PPP1R2, PPP1R21, PPP1R26-AS1, PPP1R35, PPP1R35-AS1, PPP1R37, PPP1R3D, PPP1R3E,
PPP1R3G, PPP1R42, PPP1R7, PPP1R8, PPP1R9A, PPP1R9A-AS1, PPP1R9B, PPP2CA, PPP2CB, PPP2R1A, PPP2R1B, PPP2R2A, PPP2R2D, PPP2R3A, PPP2R3B, PPP2R5A, PPP2R5B, PPP2R5C, PPP2R5D, PPP3CA, PPP3CA-DT, PPP3CB-AS1, PPP3CC, PPP4R1, PPP4R2,
PPP4R3A, PPP4R3B, PPP4R3B-DT, PPP4R4, PPP5C, PPP5D1P, PPP6R1, PPP6R2, PPP6R3, PPRC1, PPT1, PPT2, PPT2-EGFL8, PPTC7, PPWD1, PRADC1, PRAG1, PRAP1, PRCC, PRCD, PRCP, PRDM10, PRDM11, PRDM2, PRDM6-AS1,
PRDM8, PRDX1, PRDX2, PRDX5, PRDX6, PREB, PRECSIT, PRELID1, PRELID2, PRELID3A, PREP, PREPL, PREX1, PRG4, PRICKLE1, PRICKLE2-AS3, PRIM2, PRIMA1, PRIMPOL, PRKAA1, PRKAA2, PRKAB1, PRKAB1-AS1, PRKACA, PRKACB,
PRKAG2, PRKAR1A, PRKAR1B, PRKAR2A-AS1, PRKCA, PRKCD, PRKCE, PRKCH, PRKCH-AS1, PRKCI, PRKCQ, PRKCQ-AS1, PRKCSH, PRKCZ, PRKCZ-DT, PRKD1, PRKD2, PRKD3, PRKD3-DT, PRKDC, PRKG1-AS1, PRKN, PRKRA, PRKRIP1, PRLHR,
PRLR, PRMT1, PRMT2IP, PRMT3, PRMT5, PRMT5-DT, PRMT7, PRMT8, PRMT9, PRNP, PROC, PROCA1, PROCR, PRODHLP, PROM2, PRORP, PRORSD1P, PROS1, PROSER1, PROSER2, PROSER2-AS1, PROSER3, PROX1, PROX1-AS1, PRPF38B,
PRPF4, PRPF40A, PRPF40B, PRPF6, PRPH, PRPSAP1, PRPSAP2, PRR11, PRR14, PRR14L, PRR16, PRR18, PRR29, PRR3, PRR35, PRR4, PRR5, PRR5L, PRR7, PRRC1, PRRC2A, PRRC2B, PRRG1, PRRG2, PRRG4,
PRRT1, PRRT2, PRRT3, PRRT3-AS1, PRRX1, PRSS12, PRSS23, PRSS27, PRSS36, PRSS47P, PRSS48, PRSS57, PRSS8, PRTG, PRUNE1, PRUNE2, PRXL2A, PRXL2B, PRXL2C, PSAP, PSCA, PSD, PSD3, PSD3-AS1, PSD4,
PSEN1, PSEN2, PSIP1, PSMA1, PSMA3, PSMA3-AS1, PSMA5, PSMA7, PSMB10, PSMB3, PSMB5, PSMB7, PSMB9, PSMC1, PSMC2, PSMC3, PSMC4, PSMC5, PSMD1, PSMD10, PSMD11, PSMD12, PSMD13, PSMD14, PSMD14-DT,
PSMD2, PSMD3, PSMD4, PSMD5, PSMD6, PSMD7-DT, PSMD8, PSMD9, PSME1, PSME2, PSME2P3, PSME3, PSME4, PSMF1, PSMG1, PSMG2, PSMG3, PSMG3-AS1, PSMG4, PSORS1C1, PSPH, PSRC1, PSTK, PTBP1, PTBP2,
PTBP3, PTCD1, PTCD2, PTCD3, PTCH1, PTCH2, PTCSC3, PTDSS1, PTDSS2, PTEN, PTENP1, PTENP1-AS, PTGDS, PTGER2, PTGER4, PTGES2, PTGES2-DT, PTGES3L, PTGES3L-AARSD1, PTGIR, PTGIS, PTGR3, PTGS2, PTH1R, PTK2,
PTK2B, PTK6, PTK7, PTMA, PTOV1, PTOV1-AS1, PTP4A1, PTP4A2, PTPA, PTPDC1, PTPMT1, PTPN1, PTPN11, PTPN12, PTPN13, PTPN14, PTPN2, PTPN21, PTPN22, PTPN23, PTPN23-DT, PTPN4, PTPN9, PTPRA, PTPRD,
PTPRE, PTPRF, PTPRG, PTPRH, PTPRK, PTPRM, PTPRN, PTPRN2, PTPRO, PTPRQ, PTPRS, PTRH1, PTRH2, PTRHD1, PTS, PTTG1, PTTG1IP, PTX3, PUF60, PUM1, PUM2, PURA, PURB, PUS10, PUS3,
PUS7L, PUSL1, PVALEF, PVR, PVT1, PWP1, PWWP2A, PWWP2B, PWWP3A, PXDC1, PXDN, PXK, PXMP4, PXN, PXN-AS1, PXT1, PXYLP1, PYCR1, PYCR2, PYCR3, PYGB, PYGO2, PYM1, PYROXD1, PYROXD2,
PYURF, QARS1, QDPR, QKI, QNG1, QPCT, QPCTL, QPRT, QRFPR, QRICH1, QRICH2, QSER1, QTGAL, QTMAN, QTRT2, R3HCC1, R3HDM1, R3HDM4, R3HDML-AS1, RAB10, RAB11A, RAB11B, RAB11B-AS1, RAB11FIP1, RAB11FIP2,
RAB11FIP3, RAB11FIP4, RAB11FIP5, RAB12, RAB14, RAB17, RAB17-DT, RAB18, RAB1A, RAB22A, RAB23, RAB24, RAB27A, RAB28, RAB29, RAB2A, RAB2B, RAB30, RAB30-DT, RAB31, RAB32, RAB33B, RAB33B-AS1, RAB34, RAB35,
RAB35-AS1, RAB37, RAB39A, RAB39B, RAB3D, RAB3GAP2, RAB3IP, RAB3IP-DT, RAB40B, RAB4A, RAB4A-AS1, RAB4B, RAB5C, RAB5IF, RAB6A, RAB6B, RAB7A, RAB7B, RAB8A, RABAC1, RABEP1, RABEP2, RABEPK, RABGAP1, RABGAP1L,
RABGAP1L-DT, RABGEF1, RABGGTA, RABL2B, RABL6, RAC3, RACGAP1, RACK1, RAD1, RAD17, RAD21, RAD21-AS1, RAD23A, RAD23B, RAD50, RAD51, RAD51-AS1, RAD51AP2, RAD51B, RAD51C, RAD51D, RAD52, RAD54B, RAD9A, RAD9B,
RAE1, RAET1E-AS1, RAET1G, RAET1L, RAG1, RAI1, RAI14, RALA, RALB, RALBP1, RALGAPA1, RALGAPA2, RALGAPB, RALGDS, RALGPS1, RALGPS2, RALY, RAMAC, RAMP1, RAMP2, RAMP2-AS1, RAN, RANBP1, RANBP2, RANBP3,
RANBP3-DT, RANBP3L, RANBP9, RANGAP1, RANGRF, RAP1GAP, RAP1GDS1, RAP2A, RAP2B, RAP2C, RAP2C-AS1, RAPGEF1, RAPGEF2, RAPGEF3, RAPGEF4, RAPGEF6, RAPH1, RARA, RARB, RARG, RASA1, RASAL1, RASAL2, RASAL2-AS1, RASGEF1A,
RASGRF1, RASGRF2, RASGRP2, RASGRP3, RASL11A, RASSF1, RASSF1-AS1, RASSF10, RASSF4, RASSF5, RASSF8, RASSF8-AS1, RB1, RB1-DT, RBBP4, RBBP5, RBBP6, RBBP8, RBBP9, RBCK1, RBFA, RBFOX1, RBFOX2, RBIS, RBKS,
RBL1, RBL2, RBM11P1, RBM12B, RBM12B-DT, RBM14, RBM14-RBM4, RBM15, RBM15-AS1, RBM17, RBM18, RBM19, RBM22, RBM25, RBM26, RBM26-AS1, RBM27, RBM27-POU4F3, RBM28, RBM3, RBM33, RBM33-DT, RBM34, RBM38, RBM39,
RBM4, RBM43, RBM45, RBM47, RBM48, RBM4B, RBM5, RBM6, RBM7, RBMS1, RBMS3, RBMS3-AS3, RBMX, RBP4, RBP5, RBPJ, RBPMS, RBPMS-AS1, RBX1, RC3H1, RC3H1-DT, RC3H2, RCAN1, RCAN2, RCAN2-DT,
RCAN3, RCBTB2, RCC1, RCC1L, RCC2, RCCD1, RCE1, RCL1, RCN1, RCN2, RCOR1, RCOR3, RDH10, RDH11, RDM1, RDUR, RDX, RECQL, RECQL4, REEP1, REEP3, REEP4, REEP5, REL, REL-DT,
RELA, RELCH, RELL1, RELL2, RELN, RELT, REPIN1, REPS1, RER1, RERE, RERG, RESF1, RESP18, REST, RETREG2, RETSAT, REV1, REV3L, REX1BD, REXO1, REXO2, REXO4, RF02164, RFC2, RFC3,
RFESD, RFFL, RFK, RFNG, RFPL2, RFTN2, RFWD3, RFX1, RFX2, RFX2-AS1, RFX3, RFX5, RFX5-AS1, RFX7, RFX8, RFXANK, RGL1, RGL2, RGMA, RGMB, RGMB-AS1, RGP1, RGS10, RGS12, RGS14,
RGS19, RGS20, RGS22, RGS3, RGS4, RGS5, RGS7BP, RGS9, RGS9BP, RHBDD1, RHBDD2, RHBDD3, RHBDF1, RHBDF2, RHBG, RHCE, RHEB, RHNO1, RHOA, RHOB, RHOBTB1, RHOBTB2, RHOBTB3, RHOC, RHOF,
RHOG, RHOH, RHOJ, RHOQ, RHOT1, RHPN1, RHPN1-AS1, RIBC2, RIC1, RIC8A, RIC8B, RICTOR, RIDA, RIF1, RILP, RILPL2, RIMKLB, RIMS1, RIMS3, RIN1, RIN2, RIN3, RING1, RIOK2, RIOK3,
RIOX1, RIOX2, RIPK1, RIPK2, RIPOR1, RIPOR2, RIPOR3, RIPOR3-AS1, RITA1, RLIG1, RMC1, RMDN1, RMDN2, RMDN3, RMI1, RMND1, RMND5B, RMP24, RMP64, RMRP, RN7SK, RN7SKP11, RN7SKP114, RN7SKP160, RN7SKP175,
RN7SKP38, RN7SKP91, RN7SKP92, RN7SL1, RN7SL160P, RN7SL2, RN7SL3, RN7SL307P, RN7SL30P, RN7SL346P, RN7SL371P, RN7SL408P, RN7SL418P, RN7SL444P, RN7SL446P, RN7SL456P, RN7SL521P, RN7SL525P, RN7SL570P, RN7SL635P, RN7SL636P, RN7SL653P, RN7SL832P, RNA5S11, RNA5S12,
RNA5SP144, RNA5SP146, RNA5SP155, RNA5SP18, RNA5SP19, RNA5SP20, RNA5SP201, RNA5SP22, RNA5SP222, RNA5SP241, RNA5SP283, RNA5SP362, RNA5SP40, RNA5SP429, RNA5SP448, RNA5SP449, RNA5SP531, RNA5SP532, RNA5SP60, RNA5SP89, RNASE11, RNASE4, RNASEH1, RNASEH1-DT, RNASEH2A,
RNASEH2B, RNASEH2C, RNASEK, RNASEK-C17orf49, RND3, RNF10, RNF103, RNF103-CHMP3, RNF111, RNF114, RNF115, RNF122, RNF123, RNF126, RNF13, RNF130, RNF135, RNF138, RNF139, RNF139-DT, RNF141, RNF145, RNF146, RNF149, RNF150,
RNF157, RNF166, RNF170, RNF175, RNF180, RNF182, RNF185, RNF187, RNF19A, RNF19B, RNF2, RNF208, RNF212B, RNF213, RNF213-AS1, RNF214, RNF216, RNF217, RNF217-AS1, RNF220, RNF224, RNF24, RNF31, RNF38, RNF39,
RNF4, RNF40, RNF44, RNF6, RNF7, RNF8, RNFT1, RNFT1-DT, RNFT2, RNH1, RNMT, RNPC3-DT, RNPEP, RNPS1, RNU1-19P, RNU12, RNU2-2, RNU2-21P, RNU2-49P, RNU2-63P, RNU4-1, RNU4-11P, RNU4-2, RNU4-41P, RNU4-91P,
RNU4ATAC, RNU4ATAC16P, RNU5A-1, RNU5D-1, RNU5E-4P, RNU5F-1, RNU6-1, RNU6-1003P, RNU6-1039P, RNU6-107P, RNU6-1160P, RNU6-1181P, RNU6-1204P, RNU6-1231P, RNU6-1291P, RNU6-12P, RNU6-2, RNU6-22P, RNU6-244P, RNU6-260P, RNU6-263P, RNU6-360P, RNU6-369P, RNU6-40P, RNU6-437P,
RNU6-494P, RNU6-522P, RNU6-526P, RNU6-560P, RNU6-563P, RNU6-564P, RNU6-7, RNU6-715P, RNU6-775P, RNU6-821P, RNU6-833P, RNU6-83P, RNU6-842P, RNU6-863P, RNU6-9, RNU6-92P, RNU6-951P, RNU6-952P, RNU6-956P, RNU6-993P, RNU6ATAC, RNU6ATAC32P, RNU7-156P, RNU7-195P, RNU7-27P,
RNVU1-15, RNVU1-19, RNVU1-26, RNVU1-27, RNVU1-28, RNVU1-2A, RNVU1-6, RNY1, RNY1P1, RO60, ROBO1, ROBO2, ROBO3, ROBO4, ROCK1, ROCK2, ROM1, ROMO1, ROPN1L, ROR1, ROR1-AS1, ROR2, RORA-AS1, RP1, RPA1,
RPA3, RPAIN, RPAP1, RPAP2, RPE, RPF2, RPGRIP1, RPGRIP1L, RPH3AL, RPL10, RPL11, RPL11P1, RPL12P12, RPL13, RPL13A, RPL13AP20, RPL13P5, RPL14, RPL15, RPL18, RPL18A, RPL19, RPL19P14, RPL19P2, RPL21,
RPL21P126, RPL21P18, RPL21P43, RPL22, RPL22L1, RPL23, RPL23A, RPL23AP23, RPL23AP5, RPL23AP79, RPL23AP82, RPL24, RPL26, RPL26L1, RPL26L1-AS1, RPL27, RPL27A, RPL28, RPL29, RPL29P34, RPL3, RPL31, RPL31P11, RPL31P25, RPL32P27,
RPL32P3, RPL35, RPL35A, RPL36, RPL36AL, RPL36AP14, RPL37, RPL37A, RPL37A-DT, RPL38, RPL39L, RPL4, RPL5, RPL5P11, RPL5P24, RPL6, RPL7, RPL7A, RPL7AP80, RPL7AP82, RPL7L1, RPL7L1P8, RPL7P30, RPL8, RPL9,
RPL9P30, RPLP0, RPLP1, RPLP2, RPN1, RPN2, RPP14, RPP25L, RPP30, RPP38, RPP38-DT, RPP40, RPPH1, RPRD1B, RPRD2, RPRM, RPS10, RPS11, RPS12, RPS13, RPS14, RPS15, RPS15A, RPS15AP23, RPS15AP30,
RPS17, RPS18, RPS18P3, RPS19, RPS19BP1, RPS2, RPS20, RPS20P25, RPS20P29, RPS21, RPS21-DT, RPS23, RPS24, RPS25, RPS26, RPS27, RPS27A, RPS27AP19, RPS27AP4, RPS27L, RPS28, RPS29, RPS2P46, RPS3, RPS3A,
RPS4XP16, RPS5, RPS5P5, RPS6, RPS6KA1, RPS6KA2, RPS6KA2-IT1, RPS6KA4, RPS6KA5, RPS6KB2, RPS6KC1, RPS7, RPS8, RPS8P8, RPS9, RPSAP31, RPSAP36, RPSAP43, RPSAP52, RPTOR, RPUSD2, RPUSD3, RPUSD4, RRAGA, RRAGC,
RRAGC-DT, RRAS, RRAS2, RRBP1, RREB1, RRM1, RRM2, RRM2B, RRP1, RRP12, RRP15, RRP7BP, RRP8, RRP9, RRS1-DT, RSAD1, RSBN1L, RSF1, RSL1D1, RSPH1, RSPH1-DT, RSPH14, RSPH3, RSRC1, RSRC2,
RSRP1, RSU1, RTEL1, RTEL1-TNFRSF6B, RTF1, RTF2, RTKN, RTKN2, RTL10, RTL3, RTN1, RTN2, RTN3, RTN4, RTN4RL1, RTTN, RUBCN, RUBCNL, RUFY1, RUFY2, RUFY3, RUMY1, RUNDC1, RUNDC3A, RUNX1T1
